Nfat5 (nuclear factor of activated T cells 5)
Mus musculus, TFLink, small-scale evidence

Targets (4):
- Akr1b1 (aldo-keto reductase family 1 member B): inferred by curator [TRRUST]; PMID 29087512, 24631337
- Bax (BCL2-associated X protein): inferred by curator [TRRUST]; PMID 29087512, 24631337
- Bcl2 (B cell leukemia/lymphoma 2): inferred by curator [TRRUST]; PMID 29087512, 24631337
- Vegfc (vascular endothelial growth factor C): inferred by curator [TRRUST]; PMID 29087512, 19412173
